microRNA set: regulation of protein phosphorylation
Species: Mus musculus
Database: miEAA, miRPathDB GO Biological process mature

microRNAs (1):
mmu-miR-1948-3p
